microRNA set: nucleotide binding (GO:0000166)
Species: Homo sapiens
Database: miEAA, GO Annotations indirect mature

microRNAs (279):
hsa-let-7b-5p, hsa-let-7c-5p, hsa-miR-100-5p, hsa-miR-101-5p, hsa-miR-103a-3p, hsa-miR-106a-5p, hsa-miR-106b-5p, hsa-miR-107, hsa-miR-10a-5p, hsa-miR-10b-5p, hsa-miR-1203, hsa-miR-1225-5p, hsa-miR-1228-3p, hsa-miR-1229-5p, hsa-miR-124-3p, hsa-miR-1252-5p, hsa-miR-1295b-5p, hsa-miR-1297, hsa-miR-130a-3p, hsa-miR-130b-3p, hsa-miR-130b-5p, hsa-miR-142-3p, hsa-miR-143-5p, hsa-miR-145-5p, hsa-miR-148b-3p,
hsa-miR-155-5p, hsa-miR-15a-5p, hsa-miR-15b-5p, hsa-miR-16-5p, hsa-miR-17-3p, hsa-miR-17-5p, hsa-miR-182-3p, hsa-miR-1827, hsa-miR-186-5p, hsa-miR-190a-3p, hsa-miR-1910-3p, hsa-miR-1910-5p, hsa-miR-1912-3p, hsa-miR-192-5p, hsa-miR-193b-3p, hsa-miR-195-5p, hsa-miR-196a-3p, hsa-miR-19b-3p, hsa-miR-20a-5p, hsa-miR-20b-3p, hsa-miR-20b-5p, hsa-miR-21-5p, hsa-miR-2114-5p, hsa-miR-215-5p, hsa-miR-216a-5p,
hsa-miR-216b-5p, hsa-miR-218-1-3p, hsa-miR-218-5p, hsa-miR-219b-3p, hsa-miR-221-3p, hsa-miR-23a-3p, hsa-miR-23a-5p, hsa-miR-23b-3p, hsa-miR-24-3p, hsa-miR-2682-5p, hsa-miR-26a-1-3p, hsa-miR-26a-5p, hsa-miR-26b-5p, hsa-miR-2861, hsa-miR-301a-3p, hsa-miR-301b-3p, hsa-miR-302f, hsa-miR-3065-5p, hsa-miR-30b-5p, hsa-miR-3121-5p, hsa-miR-3123, hsa-miR-3130-5p, hsa-miR-3163, hsa-miR-3179, hsa-miR-3190-5p,
hsa-miR-3198, hsa-miR-32-5p, hsa-miR-320a-3p, hsa-miR-320b, hsa-miR-320c, hsa-miR-320d, hsa-miR-320e, hsa-miR-324-3p, hsa-miR-330-3p, hsa-miR-335-5p, hsa-miR-338-3p, hsa-miR-339-5p, hsa-miR-33b-5p, hsa-miR-34a-5p, hsa-miR-34b-5p, hsa-miR-3609, hsa-miR-361-3p, hsa-miR-3613-3p, hsa-miR-3622a-5p, hsa-miR-3652, hsa-miR-365a-3p, hsa-miR-365b-3p, hsa-miR-3665, hsa-miR-3666, hsa-miR-3674,
hsa-miR-3692-5p, hsa-miR-376c-3p, hsa-miR-378a-5p, hsa-miR-3925-5p, hsa-miR-3929, hsa-miR-3944-5p, hsa-miR-3977, hsa-miR-423-3p, hsa-miR-424-5p, hsa-miR-4269, hsa-miR-4275, hsa-miR-4284, hsa-miR-4289, hsa-miR-4294, hsa-miR-4295, hsa-miR-4309, hsa-miR-4311, hsa-miR-4421, hsa-miR-4423-3p, hsa-miR-4429, hsa-miR-4430, hsa-miR-4433a-3p, hsa-miR-4434, hsa-miR-4435, hsa-miR-4446-3p,
hsa-miR-4478, hsa-miR-4482-3p, hsa-miR-4482-5p, hsa-miR-4487, hsa-miR-449c-5p, hsa-miR-4503, hsa-miR-4505, hsa-miR-4506, hsa-miR-4509, hsa-miR-4516, hsa-miR-4524a-5p, hsa-miR-4524b-5p, hsa-miR-4530, hsa-miR-454-3p, hsa-miR-4540, hsa-miR-4644, hsa-miR-4645-5p, hsa-miR-4649-3p, hsa-miR-4653-3p, hsa-miR-4662a-3p, hsa-miR-4666a-5p, hsa-miR-4666b, hsa-miR-4673, hsa-miR-4684-5p, hsa-miR-4685-5p,
hsa-miR-4708-3p, hsa-miR-4711-3p, hsa-miR-4719, hsa-miR-4722-5p, hsa-miR-4724-5p, hsa-miR-4732-5p, hsa-miR-4744, hsa-miR-4753-3p, hsa-miR-4755-3p, hsa-miR-4768-3p, hsa-miR-4768-5p, hsa-miR-4796-3p, hsa-miR-4799-5p, hsa-miR-485-5p, hsa-miR-488-3p, hsa-miR-489-3p, hsa-miR-497-5p, hsa-miR-500a-5p, hsa-miR-501-5p, hsa-miR-5011-5p, hsa-miR-503-3p, hsa-miR-503-5p, hsa-miR-5092, hsa-miR-511-5p, hsa-miR-513b-3p,
hsa-miR-513b-5p, hsa-miR-5187-5p, hsa-miR-5195-3p, hsa-miR-519a-3p, hsa-miR-519b-3p, hsa-miR-519c-3p, hsa-miR-519d-3p, hsa-miR-526b-3p, hsa-miR-526b-5p, hsa-miR-548aa, hsa-miR-548ac, hsa-miR-548ad-3p, hsa-miR-548ah-5p, hsa-miR-548ap-3p, hsa-miR-548as-3p, hsa-miR-548at-3p, hsa-miR-548ay-3p, hsa-miR-548bb-3p, hsa-miR-548c-3p, hsa-miR-548d-3p, hsa-miR-548h-3p, hsa-miR-548m, hsa-miR-548p, hsa-miR-548t-3p, hsa-miR-548z,
hsa-miR-5580-5p, hsa-miR-5586-5p, hsa-miR-5588-3p, hsa-miR-5589-3p, hsa-miR-5589-5p, hsa-miR-564, hsa-miR-5681a, hsa-miR-5690, hsa-miR-5699-3p, hsa-miR-5703, hsa-miR-577, hsa-miR-578, hsa-miR-5787, hsa-miR-590-5p, hsa-miR-593-3p, hsa-miR-6083, hsa-miR-6089, hsa-miR-6131, hsa-miR-615-3p, hsa-miR-624-3p, hsa-miR-646, hsa-miR-651-3p, hsa-miR-6511a-5p, hsa-miR-657, hsa-miR-665,
hsa-miR-6715b-5p, hsa-miR-6721-5p, hsa-miR-6728-5p, hsa-miR-6730-5p, hsa-miR-6732-3p, hsa-miR-6746-5p, hsa-miR-675-5p, hsa-miR-6762-3p, hsa-miR-6770-5p, hsa-miR-6771-5p, hsa-miR-6792-5p, hsa-miR-6808-5p, hsa-miR-6809-5p, hsa-miR-6817-3p, hsa-miR-6818-3p, hsa-miR-6829-5p, hsa-miR-6830-3p, hsa-miR-6832-5p, hsa-miR-6833-3p, hsa-miR-6837-5p, hsa-miR-6838-3p, hsa-miR-6838-5p, hsa-miR-6840-3p, hsa-miR-6841-5p, hsa-miR-6842-3p,
hsa-miR-6845-3p, hsa-miR-6873-3p, hsa-miR-6880-3p, hsa-miR-6882-3p, hsa-miR-6885-3p, hsa-miR-6886-3p, hsa-miR-6893-5p, hsa-miR-6894-5p, hsa-miR-6895-3p, hsa-miR-7110-3p, hsa-miR-7112-5p, hsa-miR-7159-3p, hsa-miR-7160-5p, hsa-miR-7162-3p, hsa-miR-744-5p, hsa-miR-765, hsa-miR-7849-3p, hsa-miR-7977, hsa-miR-889-5p, hsa-miR-9-5p, hsa-miR-92a-3p, hsa-miR-92b-3p, hsa-miR-93-5p, hsa-miR-933, hsa-miR-938,
hsa-miR-940, hsa-miR-942-5p, hsa-miR-99a-5p, hsa-miR-99b-5p
